Organism: Homo sapiens
Source: miEAA, miRPathDB GO Biological process mature

microRNAs (5):
- hsa-miR-191-5p
- hsa-miR-193b-3p
- hsa-miR-205-5p
- hsa-miR-378a-3p
- hsa-miR-492

microRNA set: protein localization to kinetochore
